# RARB (retinoic acid receptor beta)

Organism: Homo sapiens
Source: ChEA3 tissue library, colon
Content: genes co-expressed with the factor in samples of this tissue

Co-expressed genes (300):
GPM6B, DPYSL3, TUB, FGD1, NUDT11, POU3F3, TFAP2B, SLAIN1, SYT4, SNAP25, MAGED4B, DYNC1I1, PPP1R1A, POU3F2, SV2A, ADCYAP1R1, TRIM9, MLLT11, MEX3A, PPM1E, SOX2, NDNF, SALL2, CAMKV, NCAM1,
RP3-403A15.5, ELOVL2, FAM178B, TUBB2B, FNDC5, MAP9, NSG2, MYT1, CRMP1, GPR173, MAP6, REEP1, MAP2, WASF3, ZIC1, TUBA1A, PCDHA6, ZNF532, DCC, TTYH1, POPDC1, TENM2, DCLK2, DLL3, SPSB4,
ELAVL2, MEGF10, CCDC160, ROBO3, RUFY3, KIF5C, FEZ1, SLC1A3, ARMCX1, TMEM35A, TAGLN3, IRX1, SLC25A27, DCX, TET1, RPRM, PHF21B, GDF3, NUDT10, ZNF25, C14orf132, NES, RP11-216N14.5, PAX3, APBB1,
CFAP91, PTPRZ1, TRAPPC13P1, KLHL13, COL26A1, SCRT1, ILDR2, SDK2, SEMA5B, FRG1FP, SLC6A5, CACNG7, TMEM196, PLA2G5, PLPPR3, SOX3, SCRT2, FAT4, GDAP1L1, IGFBPL1, SOX5, DPYSL4, CELF3, GPC2, CLUL1,
FBXO47, SLC32A1, FABP7, FAM181A, ASTN1, PRDM13, FMO9P, STMN4, RP11-51L5.5, POU4F1, ZIC4, TPO, CERS1, RFX4, DZIP1, PDZD4, LIN7A, VANGL2, RIMKLBP1, CYP2A7, RP11-108F13.2, NACAD, NKAIN4, BTBD17, CCDC184,
IGLON5, RND2, CSRNP3, PAX7, MAGEL2, NKAIN1, P2RX3, RGMA, TMPRSS11BNL, CNTN2, KIF5A, IGDCC3, ADGRA1, NANOS3, SYT11, PBX1, TMSB15A, NECAB1, LRRC4B, DPYSL5, NHLH1, OR4A11P, PKIA, ST8SIA2, UNCX,
KIF1A, ANKRD34A, PLP1, NEUROD4, GAP43, ADD2, HES5, RAB3C, BSN, ELAVL3, TENM3, INA, INSYN1, LSAMP, KLHDC8A, RP11-231P20.6, PTF1A, ZNF711, GSX2, ARK2C, CRYGEP, PJA1, SLC17A6, SORCS3, FGFBP3,
LRRC55, SEPTIN3, ANKRD6, DLX3, CNTFR, ROBO2, EN1, NCAN, TMEM267, SOX14, HOXC10, NHLH2, KRTAP19-5, NREP, PNMA8A, SPATA7, RHBDL3, STMN2, ZIC3, CCDC140, EGFEM1P, SLFN12, SUGT1P2, GPR50, RP11-542C16.2,
SLITRK1, AOC4P, MAGED1, HOXD12, CHRNA4, DDO, ANKS1B, NEFL, CRYGD, WIF1, TMEM151B, LBX1, LRRN1, NAP1L5, CRYGC, AC009336.19, CRYGFP, CELSR2, NAP1L3, STOX2, ZNF300, NEUROG2, PCBP4, CRABP1, MAGED2,
C1QTNF7, MSI1, EIF5AP2, TTLL11, CTD-3035D6.1, MSANTD3-TMEFF1, EML1, LRRN3, CTIF, OBSL1, SANBR, NEUROG1, AR, GNG3, TMX4, ACTL6B, SYT2, MMP16, KIAA0408, LRIG1, GAD2, CH17-385C13.2, CENPVL1, RP11-141O19.1, RCOR2,
LAMP5, EIF1P3, FREM2, CRB2, SEMA3E, PCDH8, PAX6, SCUBE2, DNAJB5, ZNF423, PAK5, RIMS4, GRIA2, MAGEA13P, DNER, C6orf118, PCDHGB6, SLIT1, FAM219A, PELI2, TCEAL7, RBBP9, CFAP184, CASTOR3P, BEX1,
RP11-680E19.1, KCNC1, DRD2, WNT7A, PIANP, RP11-339B9.1, IRX5, NRIP3, ZDHHC17, AKT3, CSTL1, MYCN, ZNF461, PCDHB15, PAK3, AMOTL1, PHYHIPL, BOC, H2BC19P, GUCA1A, PYGO1, PRELID3A, LMO3, TLCD3B, CNR1
